GO term: positive regulation of telomere maintenance
Species: Xenopus tropicalis
Database: Gene Ontology annotations
Description: Any process that activates or increases the frequency, rate or extent of a process that affects and monitors the activity of telomeric proteins and the length of telomeric DNA.
Identifier: GO:0032206
Synonyms: up regulation of telomere maintenance; up-regulation of telomere maintenance; upregulation of telomere maintenance
Parent terms: is a regulation of telomere maintenance; is a positive regulation of DNA metabolic process; is a positive regulation of chromosome organization
Regulates: positively regulates telomere maintenance
Child terms with annotated genes: positive regulation of telomere maintenance via telomere lengthening (1)
Aspect: biological process
Evidence codes: IEA electronic annotation

Genes annotated directly (1):
- slx4 (SLX4 structure-specific endonuclease subunit): acts upstream of or within, IEA

Further genes annotated to more specific terms (1):
atm
